Organism: Homo sapiens
Source: Probes & Drugs

Targets (5):
- KDM4E (lysine demethylase 4E): biochemical pActivity 4.4
- LMNA (lamin A/C): biochemical pActivity 4.7
- PHKA2 (phosphorylase kinase regulatory subunit alpha 2): biochemical pActivity 4.7
- RORC (RAR related orphan receptor C): biochemical pActivity 5.1
- SMN1 (survival of motor neuron 1, telomeric): biochemical pActivity 5.15

Compound: N6F11
